Disease: Oguchi disease-2
Species: Rattus norvegicus
Database: Rat Genome Database disease ontology annotations
Description: A congenital stationary night blindness characterized by congenital static night blindness, a golden or gray-white discoloration of the fundus that disappears in the dark-adapted state and typically normal function of all other visual functions that has material basis in homozygous mutation in the GRK1 gene on chromosome 13q34.
Identifier: DOID:0110713
Synonyms: congenital stationary night blindness Oguchi type 2; CSNBO2; GRK1-RELATED DISORDERS
Parent terms: is a congenital stationary night blindness; is a autosomal recessive disease
Evidence codes: ISO sequence orthology; ISS sequence or structural similarity

Genes annotated directly (2):
- Sag (S-antigen visual arrestin): ISO from ClinVar PMID:25741868
- Grk1 (G protein-coupled receptor kinase 1): ISO from OMIM; ISO from ClinVar PMID:16319817; ISS from MouseDO
